Organism: Mus musculus
Source: CellMarker 2.0
Tissue: Brain
Condition: normal

Marker genes (6):
- Dcn (decorin): experiment (PMID 34624220)
- Olig2 (oligodendrocyte transcription factor 2): experiment (PMID 32221280)
- OPC: experiment (PMID 32221280)
- Pdgfra (platelet derived growth factor receptor, alpha polypeptide): experiment (PMID 33484631, 33958804, 34624220, 35061297)
- PDGFRα: experiment (PMID 32221280)
- Vcan (versican): reported as NG2; experiment (PMID 31092737)

Cell type: Oligodendrocyte progenitor cell, Brain
Cell Ontology: CL:0000740
Papers: Gene suppressing therapy for Pelizaeus-Merzbacher disease using artificial microRNA. JCI insight 2019 (PMID 31092737) | Human iPSC-derived mature microglia retain their identity and functionally integrate in the chimeric mouse brain. Nature communications 2020 (PMID 32221280) | Changes in genome architecture and transcriptional dynamics progress independently of sensory experience during post-natal brain development. Cell 2021 (PMID 33484631) | Neuronal ApoE upregulates MHC-I expression to drive selective neurodegeneration in Alzheimer's disease. Nature neuroscience 2021 (PMID 33958804) | Transcriptional and functional divergence in lateral hypothalamic glutamate neurons that project to the lateral habenula and ventral tegmental area. Neuron 2021 (PMID 34624220) | Astrocyte immunosenescence and deficits in interleukin 10 signaling in the aged brain disrupt the regulation of microglia following innate immune activation. Glia 2022 (PMID 35061297)
